Organism: Mus musculus
Source: Mouse Genome Informatics, Mammalian Phenotype annotations of single-gene genotypes

Genes whose perturbation gives this phenotype (2):
- Gsx2 (GS homeobox 2): Gsx2<tm1Ssp>/Gsx2<tm1Ssp> PMID:9398437
- Phox2b (paired-like homeobox 2b): Phox2b<tm1Jbr>/Phox2b<tm1Jbr> PMID:14627719

Phenotype: abnormal area postrema morphology
any structural anomaly of the small, elevated area in the lateral wall of the inferior recess of the fourth ventricle, involved in the control of cardiorespiratory physiology; in addition, the area postrema is the location of the chemotoxic trigger zone at which emesis (vomiting) is induced by various toxins in the blood stream and that affect the hypothalamus to induce taste aversion
Identifier: MP:0004186
Parent terms: is a abnormal fourth ventricle morphology; is a abnormal sensory circumventricular organ morphology
